# DOCK3

Organism: Homo sapiens
Source: Harmonizome dataset NURSA Protein-Protein Interactions
Set type: interacting protein
Association: protein-protein associations by co-occurrence of proteins in complexes recovered using IP-MS
Measurement: protein complex by immuno-precipitation followed by mass spectrometry

dedicator of cytokinesis 3. This gene is specifically expressed in the central nervous system (CNS). It encodes a member of the DOCK (dedicator of cytokinesis) family of guanine nucleotide exchange factors (GEFs). This protein, dedicator of cytokinesis 3 (DOCK3), is also known as modifier of cell adhesion (MOCA) and presenilin-binding protein (PBP). The DOCK3 and DOCK1, -2 and -4 share several conserved amino acids in their DHR-2 (DOCK homology region 2) domains that are required for GEF activity, and bind directly to WAVE proteins [Wiskott-Aldrich syndrome protein (WASP) family Verprolin-homologous proteins] via their DHR-1 domains. The DOCK3 induces axonal outgrowth in CNS by stimulating membrane recruitment of the WAVE complex and activating the small G protein Rac1. This gene is associated with an attention deficit hyperactivity disorder-like phenotype by a complex chromosomal rearrangement. [provided by RefSeq, Aug 2010] (NCBI Entrez Gene Database, 1795)

Genes (5):
- ATP5F1B (ATP synthase F1 subunit beta)
- IRAG2 (inositol 1,4,5-triphosphate receptor associated 2)
- H2BC3 (H2B clustered histone 3)
- ACACA (acetyl-CoA carboxylase alpha)
- FANCD2 (FA complementation group D2)

Link: http://www.ncbi.nlm.nih.gov/gene/1795
